Organism: Homo sapiens
Source: DSigDB
Evidence: PubChem bioassay activity

Targets (5):
- ALDH1A1 (aldehyde dehydrogenase 1 family member A1): Potency 11.2202 uM
- EHMT2 (euchromatic histone lysine methyltransferase 2): Potency 15.8489 uM
- GLS (glutaminase): Potency 1.122 uM
- MAPT (microtubule associated protein tau): Potency 31.6228 uM
- TDP1 (tyrosyl-DNA phosphodiesterase 1): Potency 5.8048 uM; Potency 6.5131 uM

Compound: Phenserine
